Disease: combined oxidative phosphorylation deficiency 57
Species: Homo sapiens
Database: Rat Genome Database disease ontology annotations
Description: A combined oxidative phosphorylation deficiency that has material basis in compound heterozygous or homozygous mutation in the CRLS1 gene on chromosome 20p12.
Identifier: DOID:0070430
Synonyms: COXPD57
Parent terms: is a autosomal recessive disease; is a combined oxidative phosphorylation deficiency
Evidence codes: IAGP association of genotype and phenotype

Genes annotated directly (1):
- CRLS1 (cardiolipin synthase 1): IAGP from ClinVar; IAGP from OMIM
